GPM6B (Homo sapiens): relations recorded in MSigDB transcription factor motif sets

GPM6B has its expression controlled by ARNT; ATF1; ATF2; ATF3; ATF4; CREB1; EBF2; FOXJ2; HIF1A; JUN; LEF1; MAX; MAZ; MEF2A; MTF1; MYC; NR3C1; PAX4; PITX2; REPIN1; SP1; SPZ1; TCF3; TFAP4.